PCNX3
Homo sapiens, miEAA, miRTarBase mature

microRNAs (2):
- hsa-miR-323a-5p
- hsa-miR-615-3p
